Organism: Homo sapiens
Source: Alliance of Genome Resources disease annotations
Evidence codes: IAGP association of genotype and phenotype; IEA electronic annotation

Associated genes (1):
- ILDR1 (immunoglobulin like domain containing receptor 1): implicated via orthology, IEA based on Ildr1 (Mmu) | implicated, IAGP

Disease: autosomal recessive nonsyndromic deafness 42
An autosomal recessive nonsyndromic deafness that has material basis in mutation in the ILDR1 gene on chromosome 3q13.
Identifier: DOID:0110500
Synonyms: autosomal recessive deafness 42; AUTOSOMAL RECESSIVE NONSYNDROMIC HEARING LOSS 42; DFNB42; ILDR1-RELATED CONDITION
Parent terms: is a autosomal recessive nonsyndromic deafness
